# LIN28B

Organism: Homo sapiens
Source: miEAA, NPInter mature

microRNAs (55):
hsa-miR-98-5p, hsa-miR-1244, hsa-miR-340-3p, hsa-miR-181d-5p, hsa-miR-181c-3p, hsa-miR-3164, hsa-miR-605-5p, hsa-miR-130a-3p, hsa-miR-429, hsa-miR-10b-3p, hsa-miR-942-5p, hsa-miR-15b-5p, hsa-miR-200b-3p, hsa-miR-379-3p, hsa-miR-641, hsa-miR-3185, hsa-miR-125a-3p, hsa-miR-4257, hsa-miR-23b-3p, hsa-miR-100-5p, hsa-miR-217-5p, hsa-miR-205-3p, hsa-miR-181b-5p, hsa-miR-100-3p, hsa-miR-376c-3p,
hsa-miR-144-3p, hsa-miR-33a-3p, hsa-miR-4276, hsa-miR-552-3p, hsa-miR-592, hsa-miR-30d-3p, hsa-miR-30e-3p, hsa-miR-196b-3p, hsa-miR-302a-3p, hsa-miR-369-3p, hsa-miR-4282, hsa-miR-196a-3p, hsa-miR-30a-3p, hsa-miR-4262, hsa-miR-3133, hsa-miR-124-3p, hsa-miR-4458, hsa-miR-200c-3p, hsa-miR-155-3p, hsa-miR-511-5p, hsa-miR-23a-3p, hsa-miR-181a-3p, hsa-miR-30b-3p, hsa-miR-3529-5p, hsa-miR-30c-1-3p,
hsa-miR-21-3p, hsa-miR-548m, hsa-miR-23c, hsa-miR-3157-5p, hsa-miR-4500
